TIGD4 (tigger transposable element derived 4)
Homo sapiens, ChEA3 tissue library, brain

Content: genes co-expressed with the factor in samples of this tissue

Co-expressed genes (300):
TRIM53AP, HMGN1P15, RP11-677O4.4, RP11-430G17.1, OR10AE3P, RP11-300I6.5, AF038458.4, AMTN, PGM3, RP11-228G3.1, FGFR3P5, SPTLC1P5, DCP1A, ASB9P1, NT5DC3, CD1A, SNX18P27, PRG3, CEACAMP9, MAP1LC3BP1, RP11-359P18.1, CYP4F44P, RP11-740C1.2, CH17-333M13.1, FUCA1P1,
AC135999.2, CTD-2315A10.1, ZNF284, FAM47DP, AC108479.2, SLC30A8, DNAJC24, RP11-529A4.4, EVX2, NHSL1, SNRPGP10, STXBP4, PON2, AC005189.6, NTAN1P2, NXPE1, RP11-793I11.1, MMS22L, HEATR5A, RP11-63A23.2, NR1I2, IGDCC4, AASS, RP11-463M16.5, OR2M2,
RP11-326E7.1, KLHDC8A, EIF4E, BZW1, NANOGP8, EIF1AY, CIMAP1D, RP11-56P9.6, CSNK1A1, RP11-490G8.1, ANKRD10, TRIM48, DCLRE1C, MCC, CTD-2036J7.1, MAPK1IP1L, FNIP1, CMTR2, SASS6, HAT1, PCMTD1P3, FNDC3B, PAICS, EEF1A1P20, AURKAP1,
RP4-635E18.9, RP11-568G11.5, JAM2, EYA4, CNTNAP3P5, VPREB3, DUTP6, TECRL, C6orf62, RP11-33O4.2, BRIP1, ARL13B, RHOJ, RAD17P2, RP11-269G24.8, RFPL4A, AEBP2, PAXBP1, RPL31P28, RP11-75L1.2, CHP1, GLYATL1P2, SRSF6, C9orf72, RP11-401G5.1,
RP11-130N24.2, ARF6, NBPF14, ZNF286A, MIPEPP1, SIGLEC31P, IMMP1LP1, TRIM49D2, MLLT10P1, TASOR, CTCFL, DPH6, HTRA3, RP11-500M8.7, PSMC6, MOB1A, SOX6, CDH6, PTPRZ1, PUS7L, FABP7, ADNP, ATP6V1G1P4, RRM1, RP11-718L23.1,
RP11-234B24.6, ARSB, TRIM64FP, RO60, RP11-101E19.8, RP11-368J21.3, RP4-609E1.2, TGIF1, DUSP6, SLC6A20, SRGAP2C, SULT1C5P, ELOVL2, GAPDHP20, PPP1R12A, SUMO2P16, E2F8, RP11-16E23.4, RP11-179D22.1, PDCL, REEP3, RP11-753G20.2, SDCBP, OXTR, SLX4IP,
CD37, LY6G6F, LDHAL6CP, ZNF225, NIP7P3, USP31, ZNF564, MARCKS, RP11-402D21.3, RP1-169K13.3, DUTP4, COX6CP2, EIF2S3, RP11-157K17.5, SALL3, RPS26P52, RP11-166O4.4, RP11-320L11.2, WTIP, ASB4, NOX5, TRIM49D1, AC009237.17, AC009238.7, TPT1P14,
TMEM41B, MAP3K1, SLC15A2, HMGCS1, XPNPEP3, PSMB1, ACSBG2, NBPF10, TMTC3, NSUN4, MOB1B, ADH5, ZNF812P, NDUFB8P1, LBR, THOC2, RP11-561N12.6, ZNF326, SLC16A4, PLCE1, SREK1, MCOLN3, RP11-395C17.1, WRN, ACOXL,
CHD1, RP11-529F4.1, TXNL1P1, SLC35F1, RP11-139K1.2, NOL11, RNF217, LRRC17, PTBP2, TRARG1, SMC2, CAMK2D, RP11-39C10.1, SLC39A9, CYCSP28, XRRA1, SEMA5A, RP11-458D21.5, SEC22B, CBX5, PRPF4, STRN3, GLYATL1, SERPINC1, NT5CP2,
NAA35, PRIM1, MYNN, ZNF28, SAR1AP4, ECT2, ADAMTS3, RP11-378J18.10, ADGRE3, TLCD2, PTP4A1P3, CEP57, SRSF10, ZNF443, DTWD1, NOC3L, ZNF121, DDX5, XBP1P1, CLNS1A, RP4-551E13.2, PRPF40A, ORC4, PPP1CB, AC009950.1,
MRPL42, NASP, CTC-559E9.6, RESF1, RP4-593M8.1, NOS2P1, CHUK, RP11-815I22.1, NANOG, RFC1, LILRA2, INO80D, C1orf56, TOR1AIP2, KLF8, USP32P3, DHX36, ELMOD2, EIF3KP2, NUDT19, HTN3, DLEU1, OR10J5, RP3-455H14.1, KIF20B,
POGLUT1, NARS1P2, GAD1, HIBCH, ATAD2, ZNF638, RANBP17, IDH1, MBOAT4, HNRNPFP1, XX-CR54.1, RP11-203I2.2, SRSF3, RP11-95I19.2, CA5B, LINC02898, CNOT9, HELLS, N4BP2, TMEM64, CSAG4, WDR76, B3GALT1, SUGT1, ZIC2
